negative regulation of proteasomal protein catabolic process
Rattus norvegicus, Gene Ontology annotations

Any process that stops, prevents or reduces the frequency, rate or extent of proteasomal protein catabolic process.

Identifier: GO:1901799
Synonyms: down regulation of proteasomal protein catabolic process; down regulation of proteasome-mediated protein catabolic process; down regulation of proteasome-mediated protein catabolism; down-regulation of proteasomal protein catabolic process; down-regulation of proteasome-mediated protein catabolic process; down-regulation of proteasome-mediated protein catabolism
Parent terms: is a negative regulation of protein catabolic process; is a regulation of proteasomal protein catabolic process
Regulates: negatively regulates proteasomal protein catabolic process
Child terms with annotated genes: negative regulation of proteasomal ubiquitin-dependent protein catabolic process (48); negative regulation of ERAD pathway (7)
Aspect: biological process
Evidence codes: IBA biological aspect of ancestor; IDA direct assay; IEA electronic annotation; IMP mutant phenotype; ISO sequence orthology; ISS sequence or structural similarity

Genes annotated directly (11):
- Hsp90ab1 (heat shock protein 90 alpha family class B member 1): involved in, IMP (has input Cdk5r1; occurs in cerebral cortex neuron; regulates cyclin-dependent protein kinase activity; has input UniProtKB:P19332; occurs in cerebral cortex neuron) PMID:17517623; ISO
- Psmf1 (proteasome inhibitor subunit 1): involved in, ISS; IBA; IEA; ISO
- Marchf7 (membrane associated ring-CH-type finger 7): involved in, ISS; ISO
- Prkcg (protein kinase C, gamma): involved in, ISS; IEA; ISO
- Alad (aminolevulinate dehydratase): involved in, IEA; ISO
- Mir128-2 (microRNA 128-2): involved in, IDA (has input UniProtKB:P19332; occurs in neuron) PMID:19228967
- Mir128-1 (microRNA 128-1): involved in, IDA (has input UniProtKB:P19332; occurs in neuron) PMID:19228967
- Sco1 (synthesis of cytochrome C oxidase 1): acts upstream of or within, ISO
- LOC134484027 (40-kDa huntingtin-associated protein): involved in, ISS; ISO
- F8a1 (coagulation factor VIII-associated 1): involved in, ISS; ISO
- Ophn1 (oligophrenin 1): involved in, IBA; IEA; ISO

Genes annotated directly: involved in, ISO (4):
Gabarapl2, Lamp3, Psme3ip1, Usp19

Further genes annotated to more specific terms (53):
- Svip (small VCP interacting protein)
- Csnk2a2 (casein kinase 2 alpha 2)
- Ubxn1 (UBX domain protein 1)
- Stk33 (serine/threonine kinase 33)
- Phf20l1 (PHD finger protein 20-like 1)
- Aqp11 (aquaporin 11)
- Bag6 (BAG cochaperone 6)
- Usp14 (ubiquitin specific peptidase 14)
- Rpl11 (ribosomal protein L11)
- Usp25 (ubiquitin specific peptidase 25)
- Styx (serine/threonine/tyrosine interacting protein)
- Pbk (PDZ binding kinase)
- Gipc1 (GIPC PDZ domain containing family, member 1)
- Sgta (small glutamine rich tetratricopeptide repeat co-chaperone alpha)
- Hfe (homeostatic iron regulator)
- Ccar2 (cell cycle and apoptosis regulator 2)
- Clec16a (C-type lectin domain containing 16A)
- Wac (WW domain containing adaptor with coiled-coil)
- Nop53 (NOP53 ribosome biogenesis factor)
- Usp26 (ubiquitin specific peptidase 26)
- Usp7 (ubiquitin specific peptidase 7)
- Ttc36 (tetratricopeptide repeat domain 36)
- Cbx4 (chromobox 4)
- Smarcc1 (SWI/SNF related BAF chromatin remodeling complex subunit C1)
- Rybp (RING1 and YY1 binding protein)
- Pabpn1l (PABPN1 like)
- Senp1 (SUMO specific peptidase 1)
- Klhl40 (kelch-like family member 40)
- Ubxn2a (UBX domain protein 2A)
- Csnk2b (casein kinase 2 beta)
- Kat2a (lysine acetyltransferase 2A)
- Uchl5 (ubiquitin C-terminal hydrolase L5)
- Shh (sonic hedgehog signaling molecule)
- Eif3h (eukaryotic translation initiation factor 3, subunit H)
- N4bp1 (Nedd4 binding protein 1)
- Tlk2 (tousled-like kinase 2)
- Fbxo32 (F-box protein 32)
- Usp5 (ubiquitin specific peptidase 5)
- Map1a (microtubule-associated protein 1A)
- Tmem25 (transmembrane protein 25)
- Park7 (Parkinsonism associated deglycase)
- Taf9 (TATA-box binding protein associated factor 9)
- Csnk2a1 (casein kinase 2 alpha 1)
- Trim39 (tripartite motif-containing 39)
- Usp38 (ubiquitin specific peptidase 38)
- Camlg (calcium modulating ligand)
- Rgs19 (regulator of G-protein signaling 19)
- Fhit (fragile histidine triad diadenosine triphosphatase)
- Usp9x (ubiquitin specific peptidase 9, X-linked)
- Bag5 (BAG cochaperone 5)
- Mtm1 (myotubularin 1)
- Ddrgk1 (DDRGK domain containing 1)
- Ogt (O-linked N-acetylglucosamine (GlcNAc) transferase)
